Transcription factor: Cdx2 (caudal type homeobox 2) (part 2 of 4)
Species: Mus musculus
Database: UniBind robust binding sites
Method: ChIP-seq peaks with a well-placed motif match, within 1000 bases of a transcription start site; from most of the collection's experiments

Genes with a site, most supported first, continued:
Dynll1, ENSMUSG00000086368, ENSMUSG00000096243, Srrm4os, Gm42930, Gm42917, Mapkapk5, Gm43412, Gm38102, Gm42651, Kmt5a, Snrnp35, Mrps17, Chchd2, Chchd2l2, Nupr2, Auts2, ENSMUSG00000104987, Nsun5, Mepce, Mblac1, A430033K04Rik, Adap1, Zfand2a, Chst12,
Ttyh3, Radil, ENSMUSG00000104978, Tnrc18, ENSMUSG00000075569, Tecpr1, Gm43267, Atp5mf, Katnal1, Gm15409, ENSMUSG00000108207, Gm42642, ENSMUSG00000107828, Gm26828, Gm5110, Tmem168, Gm43924, Gm26738, ENSMUSG00000098570, ENSMUSG00000098791, ENSMUSG00000106763, Cped1, Ptprz1, Spam1, ENSMUSG00000107223,
Pot1a, Gm42801, Strip2, Gm14540, Chchd3, Gm13853, Slc35b4, Akr1b8, Akr1b7, Gm7452, Ssbp1, Clec5a, Epha1, Tcaf2, Tcaf1, Gm44032, Or2a7, Gm43874, Rny3, Krabd3, Gm16630, Zfp862-ps, Malsu1, Osbpl3, Skap2,
Gm44077, Hoxa2, Hoxaas2, ENSMUSG00000085696, Hoxa5, Hoxa9, Evx1os, Hibadh, Creb5, ENSMUSG00000108060, ENSMUSG00000086946, Pde1c, Vmn1r4, Vmn1r8, Ppm1k, Gm45061, Gm44410, Gm31520, ENSMUSG00000107869, Gm44083, Igkv6-32, Igkv8-26, Rmnd5a, Rnf181, Mat2a,
Retsat, Elmod3, Lrrtm4, ENSMUSG00000079511, Ccdc142, Mrpl53, ENSMUSG00000087578, Wbp1, Gm44287, Vax2, Vax2os, ENSMUSG00000098848, Gm25054, Nagk, Paip2b, Cct7, Pradc1, Nat8f4, ENSMUSG00000072940, 1600020E01Rik, Gm44292, Gm44181, ENSMUSG00000045095, Gm44044, Chl1,
Gm44101, Gm4605, Gm44167, Hrh1, Atg7, Tamm41, ENSMUSG00000089134, Washc2, 9530062K07Rik, Zfand4, Gm44237, ENSMUSG00000108096, Pex26, Grcc10, Rnu7, Lrrc23, Chd4, Cracr2a, Gm10069, ENSMUSG00000030363, Clec2h, Clec2e, Gm26160, Clec2d, Tas2r114,
Lockd, BC049715, Aebp2, Pyroxd1, Kcnj8, Sult6b2, Stk38l, Gp6, Dnaaf3, Ube2s, Gm45069, Vmn1r89, Gm26473, ENSMUSG00000065893, Opa3, Rtn2, Apoc2, Pvr, ENSMUSG00000090075, Ceacam20, V1rd19, Zfp575, Lipe, 4732471J01Rik, Gm29763,
Gm23921, Zfp59, Supt5, Plekhg2, Gm44617, Actn4, Zfp27, Mir7668, Capns1, ENSMUSG00000109049, Proser3, ENSMUSG00000108507, Zfp619, AI987944, Gm17102, Zfp976, Vrk3, Zfp473, Akt1s1, Tbc1d17, Mir707, Gm15545, Prmt1, Sphk2, Rpl18,
Odad1, Gm45442, Gtf2h1, Hps5, Gm24116, ENSMUSG00000108326, Gm44853, 9330162G02Rik, Gm44752, Arrdc4, Gm38584, Chaserr, Gm44834, Gm44695, Abhd2, ENSMUSG00000108387, Zfp710, 2900076A07Rik, Gm44919, Or5ae2, Vmn2r74, Or14a258, Or14a257, Hikeshi, Crebzf,
ENSMUSG00000099001, ENSMUSG00000098066, ENSMUSG00000102555, C230038L03Rik, Alg8, Ints4, Uvrag, Gm45185, Folr1, Lrrc51, Or52e51-ps1, Smpd1, Or2d3b, Or10a48, Gm45614, ENSMUSG00000030664, Coq7, Acsm5, Thumpd1, Abca15, Gm32916, 4933432K03Rik, Tnrc6a, Nsmce1, Spns1,
Gm44856, Cdipt, Pagr1a, Pagr1b, Zfp764l1, Prr14, Bckdk, Trim72, Rusf1, Sec23ip, Gm44672, Lhpp, ENSMUSG00000110282, Gm45671, Edrf1, Mgmt, Prap1, Igf2, Map2k7, Gm49320, Ccl25, ENSMUSG00000109582, Cdc16, Fbxo25, 6820431F20Rik,
Nek3, Dkk4, Gins4, Gm45412, Golga7, ENSMUSG00000110417, Chrnb3, Ppp1r3b, Gm45469, Mtus1, Triml2, Gm37972, Gm6329, Ufsp2, Cfap96, Cdkn2aip, Gm45830, Gm45264, Gm45636, Cbr4, Palld, Spock3, Gm45516, Mir710, Msmo1,
Apela, Gm45886, Gm22018, Gm15656, Slc18a1, Gm10033, Zfp866, ENSMUSG00000079033, Lsm4, Aprt-ps, Babam1, Ushbp1, Pgls, Unc13a, Prmt9, ENSMUSG00000087750, 1700011L22Rik, Gm27006, Anapc10, Abce1, Usp38, Zswim4, Trmt1, Nacc1, Gm18602,
ENSMUSG00000098684, Gm27169, Gm17995, Gm45292, Bbs2, Herpud1, Gm15890, Cfap20, Mir7073, ENSMUSG00000109615, 1600027J07Rik, Cklf, Ces2c, Atp6v0d1, ENSMUSG00000104168, Thap11, Pskh1, Vps4a, Gm16208, Ist1, Chst4, ENSMUSG00000097409, St3gal2, Gm45712, Wdr59,
Kars1, Wwox, Gm16118, Gm45733, Mir7078, Mir7687, 1700016A09Rik, ENSMUSG00000065915, Rpl13, Fanca, Pgbd5, 2310022B05Rik, Pard3, Dync2h1, Cntn5, ENSMUSG00000111209, Mre11a, Ankrd49, Vstm5, Bkgd, Cep295, Smco4, Chordc1, Or7g30, Or7e166,
Or7e165, Or7e171, Mrpl4, Fdx2, Gm49373, Raver1, ENSMUSG00000086016, ENSMUSG00000111497, Slc44a2, Smarca4, Spc24, Elof1, ENSMUSG00000111856, Bbs9, Ncapd3, Tmem45b, Gm27163, Dcps, ENSMUSG00000066771, Chek1, Gm47643, Robo3, Or8a1b, Or8c20, Vwa5a,
Or10d3, Or8g55, Or8b57, Sc5d, Gm30373, Gm48853, Tmprss4, Gm47964, Gm47144, ENSMUSG00000094895, Gm47197, Bco2, Il18, ENSMUSG00000099213, Scaper, Gm7435, Peak1, Gm37842, Hmg20a, Islr2, Rps11-ps1, Glce, Mir5133, Dennd4a, Snx1,
Tln2, Ccpg1, Pierce2, Mapk6, Leo1, Hmgcll1, Gm26903, Tinag, ENSMUSG00000098370, C920006O11Rik, Slc17a5, 4930554C24Rik, Me1, Nt5e, Snx14, Gm5620, Zic1, Mir6386, Gk5, ENSMUSG00000100563, Ky, Gm38032, Gm28548, Alas1, Gm33564,
Poc1a, Iqcf5, Dcaf1, Nicn1, Qars1, Ndufaf3, ENSMUSG00000103103, Gm24259, Pfkfb4, Gm38004, Cdc25a, Elp6, Myl3, Gm45897, Slc25a38, Ctnnb1, Gm17157, Tcaim, Zkscan7, 1110059G10Rik, Kif15, Fyco1, Gripap1, Slc35a2, Gpr34,
Gm14883, Uba1, Cdk16, Zfp182, Wdr44, Rpl7-ps9, Mcts1, ENSMUSG00000082147, Cetn2, Nsdhl, ENSMUSG00000015290, Tab3, Klhl15, Fam90a1b, Apoo, Zc3h12b, Gjb1, ENSMUSG00000083502, Mir672, Chmp1b2, Gm45194, Dach2, Gm23985, Armcx4, B230119M05Rik,
Bhlhb9, Tceal8, ENSMUSG00000081349, Tsc22d3, Hsd17b10, Sms, Scml1, Gm15201, S100g, Gm15214, Gm37329, Atp6v1h, Rb1cc1, ENSMUSG00000090031, Pcmtd1, ENSMUSG00000103067, Gm38216, Vxn, Mcmdc2, Tcf24, ENSMUSG00000104025, Gm15818, ENSMUSG00000102356, Gm38005, Gm7593,
Tram1, Xkr9, Eya1, Gm26345, Terf1, Rdh10, Rpl7, Gm28095, ENSMUSG00000104133, Gm28755, Defb18, Gm17837, Gm38382, Gm7094, ENSMUSG00000099343, Gm16328, ENSMUSG00000102766, Mir30c-2, Gm27028, Gm29107, Gm7784, Gm26607, Gm26418, Lmbrd1, Gm37011,
Gm37051, Adgrb3, ENSMUSG00000100310, Gm38089, ENSMUSG00000100910, ENSMUSG00000100205, ENSMUSG00000100592, ENSMUSG00000101093, Gm38173, Dst, Imp4, Vma22, ENSMUSG00000103521, Gm37224, Gm37845, Gm38336, Fam168b, ENSMUSG00000102762, Kansl3, Cnnm4, Cnnm3, Ankrd39, Sema4c, ENSMUSG00000087589, Actr1b,
ENSMUSG00000103603, Lipt1, Mrpl30, Mitd1, Eif5b, Txndc9, Gm37062, Gm5099, Mir6349, Cnot11, Gm15832, Rfx8, Slc9a4, Gm35801, 4930448I06Rik, Gm28634, ENSMUSG00000097063, Uxs1, Tpp2, ENSMUSG00000101567, Gulp1, Gm8304, Slc39a10, ENSMUSG00000088017, Gm6757,
ENSMUSG00000092906, Gm29453, Gm16107, Stk17b, Gm24251, Gm37633, Coq10b, ENSMUSG00000103030, Mars2, ENSMUSG00000100309, ENSMUSG00000100372, Satb2, ENSMUSG00000087022, BC055402, Bzw1, Ndufb3, Hycc2, Flacc1, Cflar, Trak2, Mpp4, Gm37737, Gm973, Sumo1, Nop58,
Gm18829, Gm15464, Nbeal1, ENSMUSG00000085965, Gm37198, ENSMUSG00000102549, 9530026F06Rik, ENSMUSG00000089546, ENSMUSG00000086009, Gm38012, Eef1b2, Ndufs1, Platr12, Fastkd2, Mdh1b, Gm13754, ENSMUSG00000086836, Gm28981, Gm28980, Mettl21a, Gm28982, Ccnyl1, 2810408I11Rik, Gm28845, D630023F18Rik,
Rpe, Gm37755, Gm25832, Lancl1, Cps1, Gm15669, Gm37456, Fn1, Apol7d, ENSMUSG00000100444, Aamp, Pnkd, Gm37931, Plcd4, Cyp27a1, Fev, Ankzf1, Atg9a, A630095N17Rik, Speg, Gmppa, ENSMUSG00000100553, Sgpp2, Gm37114, Rhbdd1,
Gm28942, Agfg1, ENSMUSG00000093782, ENSMUSG00000113925, ENSMUSG00000100432, Gm37989, Gm18304, Trip12, ENSMUSG00000089937, A630001G21Rik, Cab39, Armc9, ENSMUSG00000087538, Gm28627, ENSMUSG00000064696, Snora75, Mir3535, Nucleolin, ENSMUSG00000073627, Ptma, Gm37485, Gm38142, Gm38010, Gm37541, Gm38021,
Gm37967, Akp-ps1, Alpi, Gm26187, Ugt1a9, Ugt1a7c, Gm15370, Gm15369, Gm15376, 1700067G17Rik, C030007H22Rik, Gbx2, Rab17, Lrrfip1, Erfe, Ilkap, Gm28478, Dusp28, Rnpepl1, 5033417F24Rik, Sned1, Dtymk, D2hgdh, 4930440C22Rik, Fam174a,
Gm7967, Gm20268, Gm29592, Cdh20, Gm29013, Relch, ENSMUSG00000097612, Vps4b, Serpinb5, Gm15391, Serpinb2, ENSMUSG00000100457, ENSMUSG00000101846, Cntnap5a, Gm17916, LOC139355246, Tsn, Nifk, Tfcp2l1, Gm29454, Gm25322, Epb41l5, Gm37745, Dbi, 3110009E18Rik,
ENSMUSG00000099957, Gm29344, Celrr, ENSMUSG00000101791, Ddx18, ENSMUSG00000100525, Gm37066, Gpr39, Gm37161, Map3k19, Gm38248, Zranb3, R3hdm1, Gm38026, Mcm6, ENSMUSG00000100078, Gm37479, Cd55, ENSMUSG00000085526, Srgap2, Fam72a, Slc41a1, Cdk18, Gm29629, Lemd1,
Klhdc8a, ENSMUSG00000106377, Mdm4, Gm29257, Plekha6, Gm28040, Golt1a, Kiss1, Btg2, Rabif, Ppp1r12b, Elf3, Rnpep, Lmod1, Tnnt2, Ascl5, Zfp281, Platr23, ENSMUSG00000097113, Gm25609, Nek7, 4930596I21Rik, Cfhr1, ENSMUSG00000085867, Gm38019,
Gm37142, Glrx2, Rgs1, ENSMUSG00000101661, Gm22966, Prg4, Ivns1abp, ENSMUSG00000100954, Gm38009, Dhx9, Rgs16, Rgsl1, Glul, Teddm2, Mir8114, Gm29441, Gm29282, ENSMUSG00000093286, Gm5532, Cep350, ENSMUSG00000102833, Tor1aip2, Axdnd1, Soat1, Gm38039,
Gm24719, Rabgap1l, Gm38302, Gm38126, Zbtb37, Gas5, Pigc, Gm38304, Dnm3os, Fmo4, Fmo6, Gm37644, Mettl18, Firrm, Selp, Ccdc181, Nme7, Blzf1, Atp1b1, Gm32569, Gm37559, ENSMUSG00000102363, Pou2f1, Gm26665, Gm7626,
Fam78b, Gm16701, ENSMUSG00000102548, Uck2, ENSMUSG00000102909, Aldh9a1, Mgst3, Gm37524, Nuf2, Rgs5, Uap1, Atf6, ENSMUSG00000053925, ENSMUSG00000103983, Pfdn2, Nit1, Gm37097, Usf1, ENSMUSG00000091993, Itln1, Pex19, Pigm, Slamf9, Tagln2, 4933439K11Rik,
Or10j28-ps1, Mptx2, Ifi205, Fh1, Gm37668, ENSMUSG00000103634, Gm36992, Gm38104, Gm38053, Gm37960, Zbtb18, Gm26801, Adss2, Cox20, ENSMUSG00000086350, Hnrnpu, Drc8, Smyd3, ENSMUSG00000096474, Kif28, ENSMUSG00000073486, Stum, Gm38293, Gm18036, Nvl,
Cnih4, ENSMUSG00000081214, Dnah14, Gm37664, Srp9, Capn8, BC085271, ENSMUSG00000088562, Gm37849, 1700023G09Rik, Gpatch2, Gm38155, Gm25269, Gm30932, Spata45, Atf3, ENSMUSG00000088461, D730003I15Rik, Nenf, Pacc1, Ppp2r5a, 1700034H15Rik, Gm38360, Utp25, Lamb3,
Plxna2, ENSMUSG00000103867, A330023F24Rik, Gm37027, Gm8155, ENSMUSG00000080655, ENSMUSG00000089392, Akap12, Gm21781, Rmnd1, Dcph1, Ccdc170, Rgs17, ENSMUSG00000112179, Oprm1, Ipcef1, ENSMUSG00000087350, Pcmt1, Nup43, Katna1, Zc3h12d, Tab2, Gm48728, Gm48755, Stxbp5,
ENSMUSG00000112146, 4930598N05Rik, Gm44555, Gm48324, Adat2, Pex3, Gm8330, ENSMUSG00000112494, Gm28289, Gm47698, Gm20125, Gm47769, Ect2l, Perp, Gm48483, ENSMUSG00000110938, Olig3, Gm33104, ENSMUSG00000110958, Map3k5, Rpl32l, Gm17230, Gm2467, Sgk1, E030030I06Rik,
ENSMUSG00000094033, Vnn1, Taar6, Gm6884, Gm40614, Gm15271, Ccn2, Enpp1, Med23, Akap7, ENSMUSG00000089048, Epb41l2, Gm8709, ENSMUSG00000112804, Gm48083, ENSMUSG00000089050, Gm30228, Themis, Gm18508, ENSMUSG00000111542, Rnf146, Gm30698, ENSMUSG00000111646, Gm10275, Cenpw,
Gm47693, Rnf217, Gm47831, Gm19073, Gm47911, Gm47935, Gm48018, Calhm5, ENSMUSG00000111876, Tspyl4, Frk, Gm47046, Marcks, Tube1, ENSMUSG00000085799, Gm16364, Rev3l, Traf3ip2os1, ENSMUSG00000111355, Gm8055, Gtf3c6, ENSMUSG00000038491, Wasf1, Cdc40, Zbtb24,
Sesn1, ENSMUSG00000085666, Snx3, Ostm1, Gm48671, Gm29245, Gm47926, Crybg1, Gm47389, ENSMUSG00000077082, Popdc3, Popdc1, D030045P18Rik, ENSMUSG00000094681, ENSMUSG00000110843, Gm47332, ENSMUSG00000065630, Gm6991, Ros1, Gm26741, Rps19-ps10, ENSMUSG00000088322, Gm36173, Gm19395, Mcm9,
Gm47967, ENSMUSG00000094738, Rps8-ps1, Smpdl3a, Lims1, Ccdc138, Gm6494, Gm23223, Septin10, Sowahc, Pla2g12b, Mcu, ENSMUSG00000071280, Anapc16, Ascc1, Pcbd1, Gm48086, Eif4ebp2, Fam241b, Tspan15, Kifbp, ENSMUSG00000105203, Ddx50, Gm26479, Dna2,
Gm16143, ENSMUSG00000048185, Gm19116, 4930407I19Rik, Ado, 4930543I11Rik, Arid5b, Cdk1, Fam13c, ENSMUSG00000112273, Gm20609, Gm47060, Zwint, Gnaz, Specc1l, ENSMUSG00000084622, Snrpd3, ENSMUSG00000112789, Ddt, Pcnt, Gm35721, ENSMUSG00000112773, Pttg1ip, Ube2g2, Krtap12-24,
Krtap10-34, Icosl, ENSMUSG00000112433, Agpat3, ENSMUSG00000112641, ENSMUSG00000112842, Or7a41, Madcam1, Tpgs1, Ptbp1, E130317F20Rik, Gm17134, Med16, ENSMUSG00000095023, Kiss1r, Gpx4, Sbno2, Cbarp, Cirbp, Fam174c, Pwwp3a, Ndufs7, Gamt, Pcsk4, Reep6,
ENSMUSG00000084658, Btbd2, Mob3a, Izumo4, Oaz1, Map2k2, Cactin, Hmg20b, Tektip1, Dohh, Gm16104, Sirt6, Gm10778, Zfp873, AU041133, Gm4924, Gm47809, ENSMUSG00000094683, Uqcc6, Gm47244, Tcp11l2, Ric8b, Mterf2, ENSMUSG00000098852, Abtb3,
Prdm4, Bpifc, Syn3, Hsp90b1, Ttc41, ENSMUSG00000092686, Gm16271, ENSMUSG00000112222, Gm48308, Nup37, Parpbp, Gm16235, Spic, Ano4, Nr1h4, Gm47592, Gm25390, Ikbip, 4930534H03Rik, Rmst, Nedd1, Gm32468, Mir1931, Gm47344, Lta4h,
Snrpf, 4933408J17Rik, Ntn4, ENSMUSG00000096598, Fgd6, Vezt, Gm49628, Nr2c1, Ndufa12, Tmcc3, Gm48689, Cradd, ENSMUSG00000112450, Mrpl42, ENSMUSG00000074780, Gm47669, Gm33377, ENSMUSG00000117008, ENSMUSG00000112316, 4930459C07Rik, Btg1, Gm33981, Dcn, Gm8633, Poc1b,
ENSMUSG00000055108, Gm34921, ENSMUSG00000112082, Gm34983, Gm48085, Gm47579, Gm47956, Rlig1, Gm35722, Gm47032, Nts, Gm47142, Gm47143, Gm25143, Gm25587, Gm48203, Gm15664, Ccdc59, Mettl25, Gm48379, Myf5, Gm29685, Gm23105, ENSMUSG00000093762, Brcc3dc,
Gm23041, Zdhhc17, ENSMUSG00000112246, Glipr1, Gm6808, Caps2, Atxn7l3b, Ptprr, Ptprb, Gm47625, ENSMUSG00000112242, Cpm, Slc35e3, Gm47026, Helb, Mir763, ENSMUSG00000112757, Gm15910, ENSMUSG00000093030, Wif1, ENSMUSG00000112846, Gns, Tbk1, Srgap1, Gm48827,
Sros1, Mir6412, Mon2, Tafa2, Gm22958, Gm18510, Gm47840, Lrig3, Atp23, Gm47972, Mettl1, Eef1akmt3, Tspan31, A730063M14Rik, Os9, Gm23664, Dctn2, Mars1, Arhgap9, Gm47200, R3hdm2, Myo1a, Tac2, Zbtb39, Rdh16,
Rdh16f2, Rdh7, Gm23996, Prim1, Snord59a, ENSMUSG00000093245, Mir677, Spryd4, Slc39a5, Nabp2, Myl6b, Rps26, Cdk2, Pmel, Dgka, Pym1, Or6c8b, Or6c38, ENSMUSG00000084732, Or6c207, Or6c6b, Or6c68, Or6c35, Or6c6, Or6c5c,
Or6c75, ENSMUSG00000076964, ENSMUSG00000107400, Or6c66, Or6c1, Or6c213, Or6c214, Or6c65, Or6c216, Or6c217, ENSMUSG00000107399, Or6c33, Or10i1-ps1, Or9k2, Neurod4, Gm23793, ENSMUSG00000087111, Inpp5j, Selenom, ENSMUSG00000084310, Pes1, Gal3st1, Castor1, Lif, Ascc2,
Nf2, Znrf3, Xbp1, Ccdc117, Urgcp, Ube2d-ps, ENSMUSG00000083022, H2az2, Gm22123, Ccm2, Gm24000, ENSMUSG00000084231, Tbrg4, Gm36954, Zpbp, Fignl1, 1700042O10Rik, Cobl, Gm37319, ENSMUSG00000101316, ENSMUSG00000085091, Fbxo48, Eldr, Pno1, Etaa1,
ENSMUSG00000086468, Gm16140, Meis1, Actr2, Gm12034, Lgalsl, Peli1, Gm12039, Otx1, Ehbp1, Rpsa-ps3, Gm12050, Gm12051, Zrsr1, Fam161a, ENSMUSG00000085665, Xpo1, Selenok-ps1, ENSMUSG00000055010, Mir6372, ENSMUSG00000065889, ENSMUSG00000082294, ENSMUSG00000084588, Rps27a, Clhc1,
Gm12092, Fem1al, Eml6, Cimip6, ENSMUSG00000087474, Gm12103, Erlec1, Gm17332, Gm12107, Snrnp25, Tlx3, Gm12116, ENSMUSG00000069913, Ranbp17, Mir103-1, Fbll1, ENSMUSG00000087245, Gm12127, ENSMUSG00000082295, ENSMUSG00000082087, ENSMUSG00000084129, ENSMUSG00000085533, Gm12148, ENSMUSG00000045877, Ublcp1,
ENSMUSG00000092889, ENSMUSG00000086686, Clint1, Thg1l, Sox30, Nipal4, Rack1, Gm25296, Trim41, Ifi47, ENSMUSG00000082116, Or2y1g, Gm12189, Or2y16, Cnot6, Ltc4s, Canx, Zfp354c, Or1ad6, Clk4, Msantd5l, Phykpl, Hnrnpab, Xtbd1, Ppp2ca,
ENSMUSG00000093006, 9530068E07Rik, Leap2, Kif3a, A430108G06Rik, Gm12214, Mir7671, Irf1, Carinh, Slc22a4, ENSMUSG00000060068, Acsl6, Gm12224, Slc36a2, Slc36a1, Glra1, ENSMUSG00000086933, Gm12246, Zfp672, ENSMUSG00000087347, Or2av10-ps1, Gm12259, Zfp39, ENSMUSG00000086063, Trim17,
H2ac25, H2bc26, ENSMUSG00000106175, Iba57, Guk1, Mrpl55, 2610507I01Rik, Zfp867, Or2b11, Flcn, ENSMUSG00000087249, Nt5m, Gm12265, ENSMUSG00000098349, Dhrs7b, Tmem11, Gm45605, Ulk2, Akap10, Gm12273, Pigl, Ncor1, Cenpv, ENSMUSG00000085170, Gm24151,
Pmp22, ENSMUSG00000085532, Cox10, ENSMUSG00000087497, ENSMUSG00000086490, Gm12294, Gm26128, Map2k4, Tmem238l, Myh8, Usp43, Stx8, Cfap52, Ntn1, Rangrf, ENSMUSG00000084522, Pfas, Ctc1, Borcs6, ENSMUSG00000072809, Hes7, Aloxe3, Cntrob, Trappc1, Kcnab3,
Cyb5d1, Naa38, Plscr3, 2810408A11Rik, Neurl4, Eif5a, Ybx2, Gabarap, Slc16a11, Bacc1, Rnasek, Gm21988, Cxcl16, Zmynd15, Tm4sf5, Psmb6, Pld2, Camta2, Zfp3, Rpl23a-ps2, Derl2, Mis12, 9230020A06Rik, 4930563E22Rik, ENSMUSG00000084599,
ENSMUSG00000088747, Zzef1, Cyb5d2, Ctns, Shpk, Aspa, Cluh, Gm12336, Crk, Rph3al, Liat1, ENSMUSG00000087398, Ssh2, Gm24989, Coro6, Nufip2, Phf12, Sdf2, Slc13a2, Sarm1, Ift20, Tnfaip1, Gm23219, Ksr1, Wsb1,
Omg, ENSMUSG00000084969, Utp6, Crlf3, Zfp207, Cdk5r1, ENSMUSG00000081828, Cct6b, Zfp830, ENSMUSG00000111857, Slfn3, Pex12, Ap2b1, 1700020L24Rik, Taf15, Ccl9, ENSMUSG00000081449, ENSMUSG00000088631, Gm37391, ENSMUSG00000085044, Gm11431, Mrm1, Usp32, Bcas3os1, Bcas3os2,
Ints2, Rnft1, Gdpd1, Gm11479, Ska2, Prr11, ENSMUSG00000095969, ENSMUSG00000096205, Mtmr4, Rnf43, ENSMUSG00000085972, Supt4a, Coil, Gm11496, Dgke, Tmem100, ENSMUSG00000077706, Hlf, Cox11, Stxbp4, Utp18, Mbtd1, Spag9, Tob1, Mycbpap,
Mrpl27, Eme1, Samd14, Fam117a, Gm11521, Slc35b1, Gm29477, Phb1, Gm11534, ENSMUSG00000098425, Ube2z, Atp5mc1, Calcoco2, Hoxb6, Hoxb3os, ENSMUSG00000081249, Prr15l, Osbpl7, Gm11574, Kpnb1, ENSMUSG00000085586, ENSMUSG00000093004, Spmap1, Lasp1, Arl5c,
Med1, Cdk12, ENSMUSG00000084457, Pgap3, Grb7, Zpbp2, Gsdma, Gm22059, Med24, Gm12359, Casc3, Top2a, ENSMUSG00000083666, Gm11939, Krtap1-3, Krtap2-22, Gm11557, Krtap4-16, Krtap31-3, Krtap29-1, Krt19, Hap1, ENSMUSG00000091478, Dhx58, Rab5c,
ENSMUSG00000089049, Stat3, Mir6928, Coasy, Cntnap1, Ccr10, Ifi35, Vat1, Nbr1, Brca1, ENSMUSG00000065820, LOC666331, Rdm1, ENSMUSG00000065767, ENSMUSG00000087216, Tmem101, Hdac5, Mir8101, Ubtf, Bloodlinc, Rundc3a, Fam171a2, Kif18b, Dcakd, Map3k14,
ENSMUSG00000078635, Plekhm1, Gm25362, ENSMUSG00000080681, Ace, Taco1, ENSMUSG00000085255, Map3k3, Gm23645, Snord104, Gm22711, ENSMUSG00000105884, Tex2, Smurf2, ENSMUSG00000099125, Kpna2, 1810010H24Rik, C330019F10Rik, Prkca, Axin2, Rgs9, ENSMUSG00000099630, Gm11696, Arsg, Wipi1,
Prkar1a, Abca9, ENSMUSG00000085985, Kcnj2, 4732490B19Rik, 4932435O22Rik, Rpl38, Dnai2, Gpr142, Nat9, Slc38a12, Fdxr, Cdr2l, Mrpl58, Jpt1, Recql5, Sap30bp, Itgb4, H3f3b, Unc13d, Foxj1, Snhg16, Snord1c, Gm11729, ENSMUSG00000083705,
Gm11724, Pgs1, Cyth1, Lgals3bp, ENSMUSG00000086547, Gm11752, Gaa, Rnf213, Rptoros, Chmp6, Gm11766, Cep131, Bahcc1, Faap100, P4hb, Alyref, Anapc11, Npb, Sirt7, Mir6936, Pycr1, Myadml2, Myadml2os, Aspscr1, Cenpx,
Lrrc45, Rac3, Sectm1b, Ogfod3, Hexd, Cybc1, Narf, Zfp750, Qtgal, Rab10os, Asxl2, 1110002L01Rik, ENSMUSG00000077830, Dnmt3a, Cenpo, Ptrhd1, Sf3b6, Fkbp1b, ENSMUSG00000112404, ENSMUSG00000112591, Ldah, Rhob, Laptm4a, Wdr35, Ttc32,
Gm48791, Gm48794, Rdh14, Smc6, 4921511I17Rik, Gm35208, Gm4929, Gm4804, ENSMUSG00000113930, Gm36495, Gm48291, Gm10054, Pdia6, Nol10, ENSMUSG00000114024, ENSMUSG00000113093, Gm49329, Gm29737, ENSMUSG00000116715, Rsad2, Gm20208, Tmem18, Slc26a4, Dus4l, Cog5,
Gm47937, Nampt, Gm47948, Sypl1, Cdhr3, Gm48237, Tspan13, Gm19046, ENSMUSG00000113248, Etv1, ENSMUSG00000113092, Arl4a, Arl4aos, Ifrd1, Gm19441, Gm47373, Gm47368, Gm47374, Gm47369, ENSMUSG00000113370, Gm15902, ENSMUSG00000089226, Gm48543, Nova1, Gm36971,
Gm48578, ENSMUSG00000111984, ENSMUSG00000112005, Foxg1, Rps11-ps4, Scfd1, Strn3, Gm47399, 1700031P21Rik, ENSMUSG00000064663, Akap6, Npas3, Gm47552, Gm46328, Gm47553, Gm6218, ENSMUSG00000093322, Ppp2r3c, Prorp, Rpl18a-ps1, Nfkbia, Aldoart2, Gm48655, Ralgapa1, ENSMUSG00000046747,
ENSMUSG00000092949, Brms1l, ENSMUSG00000088389, Mbip, Pnn, Gm48258, ENSMUSG00000112851, Gm22673, Gm6068, Klhl28, Gm25970, Gm47982, Gm48059, Gm2912, Gm31447, Gm15571, Gm24499, Gm49384, Klhdc2, Nemf, ENSMUSG00000099250, ENSMUSG00000105145, ENSMUSG00000105398, L2hgdh, Dmac2l,
Gm18030, Gm19221, Nin, ENSMUSG00000088686, Actr10, ENSMUSG00000113878, Dact1, 4930404H11Rik, ENSMUSG00000084463, Rtn1, Lrrc9, Gm26709, Mnat1, Cdc50b, Gm8075, Gm48823, Gm39473, Wdr89, Sgpp1, Esr2, Ppp1r36, Fut8, ENSMUSG00000112150, ENSMUSG00000112551, Gm48230,
Tmem229b, 9230116L04Rik, Vti1b, Rdh11, Gm47752, Actn1, Susd6, Gm47941, Cox16, Gm16570, Map3k9, Dpf3, Acot4, ENSMUSG00000113475, Gm47447, Gm5436, Fam161b, Coq6, Entpd5, Rnf113a2, Aldh6a1, Lin52, Isca2, Npc2, Eif2b2,
Mlh3, Zc2hc1c, Tmed10, Gm47819, Jdp2, Gm47863, Ift43, Angel1, Gstz1, Gm48806, Sptlc2, Gm48873, Gm46998, Nrxn3, Gm47742, Gm18388, Gtf2a1, Ston2, Sel1l, Gm40598, ENSMUSG00000114085, ENSMUSG00000112982, ENSMUSG00000084568, Gm2398, Galc,
Gm47439, Gm47372, Eml5, ENSMUSG00000093419, Gm47177, ENSMUSG00000114190, Gm40557, Gpr68, Gm36756, Ppp4r3a, Catsperb, ENSMUSG00000077058, Lyset, Moap1, Unc79, Otub2, Ddx24, Ifi27l2b, Ppp4r4, ENSMUSG00000090478, ENSMUSG00000091553, Serpina3h, Dicer1, ENSMUSG00000113535, 1700121N20Rik,
Ccnk, Setd3, Ccdc85c, Cyp46a1, ENSMUSG00000113396, Gm48048, Wdr25, Gm25224, Gm3379, Gm47187, Ppp2r5c, Gm19605, Wdr20, Gm26912, Rcor1, Gm40578, 5033406O09Rik, Mir3073a, Mir3073b, E330035G20Rik, Siva1, Cep170b, Jag2, ENSMUSG00000097476, Ighd,
Ighv10-1, Ighv1-8, Ighv1-47, Ighv1-55, Ighv1-67, Gm42643, Gm5034, ENSMUSG00000094075, ENSMUSG00000096150, Zfp386, Esyt2, ENSMUSG00000114030, Asb13, ENSMUSG00000088475, Akr1c14, Akr1c13, Akr1c12, Gm48010, ENSMUSG00000053499, Gm47451, 1700016G22Rik, Klf6, Gm47507, Gm47514, Gm48251,
Gm48259, Gm48825, Gm48889, Zmynd11, Gm47406, Gm47411, Gm47486, Mtr, Lgals8, Gm30239, Gm32300, ENSMUSG00000113908, Gm48590, ENSMUSG00000084734, Lyst, Ggps1, Arid4b, Gm26129, Psma2, Mrpl32, Gm48338, ENSMUSG00000113389, Gm48343, A530046M15Rik, ENSMUSG00000113290,
ENSMUSG00000114057, Gm48444, Gm48497, Gm48503, Mplkip, Sugct, Cdk13, Gpr141, Or2w1, Trim27, Gm23779, ENSMUSG00000082396, Or2w2, H3c10, ENSMUSG00000105014, H2ac14-ps, ENSMUSG00000105238, H2bc14, H1f5, H3c11, Gm11278, ENSMUSG00000105839, Vmn1r191, Vmn1r201, Gm11300,
Vmn1r204, Vmn1r217, Gm11333, Zfp322a, Abt1, ENSMUSG00000113440, H4c4, H2bc6, ENSMUSG00000080741, H2ac4, H3c2, ENSMUSG00000106203, H4c2, ENSMUSG00000075029, Trim38, H2bc1, H2ac1, ENSMUSG00000105874, Gmnn, Gm11348, Nrsn1, Tpi-rs8, ENSMUSG00000082236, Prl3a1, ENSMUSG00000089749,
Gm11358, Prl8a8, Prl8a1, Prl7b1, Prl2a1, Gm47019, Sox4, Cdkal1, E2f3, Gm23206, ENSMUSG00000081905, ENSMUSG00000113935, ENSMUSG00000085770, Wrnip1, Serpinb1a, Gm11382, Serpinb9b, Serpinb9c, Vmn2r-ps94, 1110046J04Rik, Ripk1, Serpinb6a, 4930447K03Rik, Psmg4, Gm48629,
1700011B04Rik, Rpp40, Gm48746, Fars2, Gm48766, ENSMUSG00000100760, Gm29458, Gm49350, Gm46411, Ssr1, Dsp, Gm47994, Txndc5, ENSMUSG00000114638, ENSMUSG00000114866, Gm47509, ENSMUSG00000096932, Gm47349, Gm3509, Gm47352, Gm47361, ENSMUSG00000114491, Gm23972, Gm9979, Tfap2a,
Gm47067, Gm35160, Pak1ip1, A730081D07Rik, Nedd9, Gm26877, ENSMUSG00000092835, ENSMUSG00000085759, Gm10790, Hivep1, Tbc1d7, Mcur1, Gm33489, A330076C08Rik, Gm34084, ENSMUSG00000113492, ENSMUSG00000062282, Kif13a, Gm48325, ENSMUSG00000089131, Nhlrc1, Rnf144b, A330033J07Rik, Mirlet7a-1, ENSMUSG00000093232,
Mirlet7f-1, Susd3, Ippk, Aspn, Cenpp, Nol8, Nfil3, Gm43262, Msx2, Gm34022, ENSMUSG00000113329, 4833439L19Rik, Higd2a, Nop16, Cdhr2, Gprin1, Tspan17, Nsd1, Lman2, Mir6944, B4galt7, Caml, Txndc15, Gm10782, Lect2,
Smad5, ENSMUSG00000098328, ENSMUSG00000098614, ENSMUSG00000098732, Gm48176, Hnrnpa0, Rmi1, Gm34672, ENSMUSG00000021557, Spata31d1a, A530065N20Rik, Dapk1, ENSMUSG00000084451, ENSMUSG00000113081, ENSMUSG00000076246, Zfp935, Platr25, Gm48734, Slc35d2, Habp4, Gm47003, Ctsl, Cdk20, ENSMUSG00000113696, Gm4810,
Slc71a2, ENSMUSG00000114162, Nlrp4f, Gm47249, ENSMUSG00000110393, Gm7762, ENSMUSG00000063905, Gm48170, Gm48218, ENSMUSG00000091347, Zfp640, Gm5451, Vmn2r-ps109, Uqcrb, Ramacl, Ptdss1, Mterf3, Gm28557, Zfp458, Gm17039, Gm28044, Zfp953, Zfp874a, Gm38307, Zfp729a,
ENSMUSG00000114923, Zfp738, Zfp273, Fastkd3, Mtrr, Cfap90, Gm7979, Ice1, 1700112M02Rik, Lpcat1, Slc6a3, ENSMUSG00000090004, Zfp72, Zfp825, Gm49763, Gm47469, Gm46430, Mir682, Ell2, ENSMUSG00000114125, Spata9, Arb2a, ENSMUSG00000114557, Gm28526, Gm8371,
Arrdc3, ENSMUSG00000089827, ENSMUSG00000114554, Adgrv1, Lysmd3, Polr3g, Mblac2, Gm6411, Gm17750, Rasa1, Gm37641, Gm5667, ENSMUSG00000089972, Tmem167, Xrcc4, Gm24507, ENSMUSG00000106360, ENSMUSG00000091419, A830009L08Rik, Msh3, Dhfr, Tent2, Gm30155, Jmy, ENSMUSG00000085834,
Gm36991, Wdr41, F2rl2, Poc5, ENSMUSG00000113379, Hmgcr, Gm48579, 1700029F12Rik, Gm5086, Gm34388, Foxd1, Gm35215, Gm26559, Bdp1, Naip2, Naip1, Gtf2h2, Kdg4, Gm29341, Pik3r1, Gm19108, Gm30551, Nln, Sgtb, Ppwd1,
Cenpk, Gm7054, Lrrc70, Dimt1, Gm31452, ENSMUSG00000114534, Ercc8, Ndufaf2, Depdc1b, ENSMUSG00000090358, Pde4d, Gm48533, Mtrex, Dhx29, Gm49564, Hspb3, Gm47464, A430090L17Rik, Gm37907, Gm47558, 4930544M13Rik, Pelo, Gm10734, Hcn1, Gm26349,
Mrps30, ENSMUSG00000097411, Nnt, ENSMUSG00000116207, 4833420G17Rik, Tmem267, 3110070M22Rik, 1700074H08Rik, Nim1k, ENSMUSG00000114369, Zbtb35, Gm8416, ENSMUSG00000045799, Mnd1-ps, Gm48439, Fhit, Gm48437, Gm8438, Gm3848, Cep15, Cdhr18, Gm48859, Gm47758, ENSMUSG00000114586, ENSMUSG00000114765
